CPOX
Homo sapiens, miEAA, miRTarBase mature

microRNAs (27):
hsa-miR-1-3p, hsa-miR-361-5p, hsa-miR-181a-5p, hsa-miR-218-5p, hsa-miR-1323, hsa-miR-17-5p, hsa-miR-30a-5p, hsa-miR-93-5p, hsa-miR-181d-5p, hsa-miR-98-5p, hsa-miR-124-3p, hsa-miR-181b-5p, hsa-miR-181c-5p, hsa-miR-20a-5p, hsa-miR-519d-3p, hsa-miR-526b-5p, hsa-miR-937-3p, hsa-miR-643, hsa-miR-375-3p, hsa-miR-6869-5p, hsa-miR-20b-5p, hsa-miR-15b-5p, hsa-miR-106b-5p, hsa-miR-548o-3p, hsa-miR-30c-5p,
hsa-miR-578, hsa-miR-5582-3p
